TG(20:2n6/22:1(13Z)/22:5(7Z,10Z,13Z,16Z,19Z))
Homo sapiens, Harmonizome dataset HMDB Metabolites of Enzymes

Link: http://www.hmdb.ca/metabolites/HMDB53443
Set type: metabolite
Association: protein-metabolite associations by manual literature curation
Measurement: association by literature curation

Genes (34):
- APOA1 (apolipoprotein A1)
- APOA4 (apolipoprotein A4)
- APOA5 (apolipoprotein A5)
- APOB (apolipoprotein B)
- APOC3 (apolipoprotein C3)
- APOE (apolipoprotein E)
- CD36 (CD36 molecule (CD36 blood group))
- CEL (carboxyl ester lipase)
- CES1 (carboxylesterase 1)
- CETP (cholesteryl ester transfer protein)
- CPT1A (carnitine palmitoyltransferase 1A)
- CPT1B (carnitine palmitoyltransferase 1B)
- CPT2 (carnitine palmitoyltransferase 2)
- DGAT1 (diacylglycerol O-acyltransferase 1)
- DGAT2 (diacylglycerol O-acyltransferase 2)
- LIPA (lipase A, lysosomal acid type)
- LIPC (lipase C, hepatic type)
- LIPE (lipase E, hormone sensitive type)
- LIPF (lipase F, gastric type)
- LIPG (lipase G, endothelial type)
- LPL (lipoprotein lipase)
- MGLL (monoglyceride lipase)
- MOGAT1 (monoacylglycerol O-acyltransferase 1)
- MOGAT2 (monoacylglycerol O-acyltransferase 2)
- MOGAT3 (monoacylglycerol O-acyltransferase 3)
- MTTP (microsomal triglyceride transfer protein)
- P4HB (prolyl 4-hydroxylase subunit beta)
- PLB1 (phospholipase B1)
- PNLIP (pancreatic lipase)
- PNLIPRP1 (pancreatic lipase related protein 1)
- PNLIPRP2 (pancreatic lipase related protein 2 (gene/pseudogene))
- PNPLA3 (patatin like domain 3, 1-acylglycerol-3-phosphate O-acyltransferase)
- PNPLA4 (patatin like domain 4, phospholipase and triacylglycerol lipase)
- SLC27A1 (solute carrier family 27 member 1)
